Organism: Homo sapiens
Source: miEAA, NPInter mature

microRNAs (55):
hsa-miR-106a-3p, hsa-miR-106b-3p, hsa-miR-124-3p, hsa-miR-1251-5p, hsa-miR-1271-5p, hsa-miR-132-3p, hsa-miR-136-3p, hsa-miR-141-3p, hsa-miR-142-3p, hsa-miR-17-3p, hsa-miR-183-3p, hsa-miR-186-3p, hsa-miR-1912-3p, hsa-miR-20a-3p, hsa-miR-20b-3p, hsa-miR-212-3p, hsa-miR-217-5p, hsa-miR-22-3p, hsa-miR-222-3p, hsa-miR-26b-3p, hsa-miR-27a-3p, hsa-miR-29a-3p, hsa-miR-301a-3p, hsa-miR-3121-3p, hsa-miR-3133,
hsa-miR-320a-3p, hsa-miR-320b, hsa-miR-320c, hsa-miR-320d, hsa-miR-320e, hsa-miR-330-3p, hsa-miR-370-3p, hsa-miR-412-3p, hsa-miR-4269, hsa-miR-4273, hsa-miR-4278, hsa-miR-506-3p, hsa-miR-516a-3p, hsa-miR-516b-3p, hsa-miR-517-5p, hsa-miR-518a-3p, hsa-miR-518d-3p, hsa-miR-519a-3p, hsa-miR-519b-3p, hsa-miR-519c-3p, hsa-miR-519d-3p, hsa-miR-526b-3p, hsa-miR-558, hsa-miR-5590-3p, hsa-miR-578,
hsa-miR-586, hsa-miR-587, hsa-miR-759, hsa-miR-93-3p, hsa-miR-96-3p

microRNA set: ATL3
